# Endothelial cell, Transformed artery

Organism: Homo sapiens
Source: CellMarker 2.0
Tissue: Transformed artery
Condition: normal

Marker genes (4):
- CXCR4 (C-X-C motif chemokine receptor 4): experiment (PMID 31501518)
- GJA5 (gap junction protein alpha 5): experiment (PMID 31501518)
- NRP2 (neuropilin 2): experiment (PMID 31501518)
- NT5E (5'-nucleotidase ecto): experiment (PMID 31501518)

Cell Ontology: CL:0000115
Papers: Tracing the first hematopoietic stem cell generation in human embryo by single-cell RNA sequencing. Cell research 2019 (PMID 31501518)
